PRDM13 (PR/SET domain 13)
Homo sapiens, ChEA3 tissue library, skin

Content: genes co-expressed with the factor in samples of this tissue

Co-expressed genes (300):
BARHL2, CDX2, MNX1, HOXD13, HMX1, E2F6P4, RHOXF1P3, HEY1, NKX2-5, POU4F1, LBX1, ZCCHC12, CRYGD, SHISA8, GBX1, AMOT, SPDYC, SPINK2, RPS2, GATA4, RADX, RPRM, HOXB9, ZNF768, RP6-24A23.6,
RPL39, RPS4X, RP11-345F18.1, C19orf81, SMIM45, DHFR, IRS4, SLAIN1, ESX1, PDX1, CSNK1E, ALKAL1, ZNF703, TAS2R2, CDC25A, CSPG5, CALCB, EXO1, RHOXF1P1, PARP1, CRHR1, RNF138, IGLVIVOR22-1, RAC3, GPR50,
UTS2R, CDC7, RRM2P3, GPC5, NKX3-2, TOMM20, HPCAL4, NUP62CL, BEX2, MAZ, PDXP, FAM8A3P, P2RX2, FOXRED2, DIPK1B, ASB12, ATP6V0E2, CYP4F32P, NUP133, CTB-52I2.4, ABCC8, HBQ1, EPHA7, LRFN1, AC114755.4,
RP11-147K6.2, HMGN1, PGAM1P2, HMGA1P6, RPS15AP9, RP11-44N17.1, RP11-313E4.1, CYCSP48, DUSP9, COX5BP1, RBM11, SAR1AP1, RPL7P5, BCOR, CTB-85P21.1, KRT8P5, RP11-388B24.4, AC099535.4, RP11-538P18.1, RP11-467N20.7, RPS4XP21, RP11-166J22.1, RPL36AP6, ACTR3P3, CDT1,
CNN2P10, RP11-214N15.5, PNMA8A, RPSAP28, CTC-260E6.2, EMX1, POTEKP, RP11-272G22.2, RP11-305L7.5, CTD-2313D3.1, AC006445.6, RPL34P33, RBBP7, DPP3P2, C2orf72, GLO1, RP11-543B16.2, RPSAP11, RP11-126D17.1, FOXC1, CDV3P1, PPP1R8, NTMT2, AHCYP5, USP1,
GAPDHP29, RPS23P7, RBBP4, RPRD1A, RP11-204K16.1, PGK1P2, HES4, AC092573.2, TBPL2, RP11-28P17.3, GSTM3P1, RPL17P51, HAND1, AK2, KCNJ4, RP11-229A12.2, FTH1P5, RP11-343B5.1, RP11-1029M24.1, GJA6P, TUBB4BP7, RP11-415I12.2, NKX2-2, BTF3P9, RASGEF1C,
RP4-803A2.1, PTP4A1P2, RP11-543E8.2, GAPDHP44, EEF1G, RP11-307I14.2, RP11-30K9.7, EEF1A1P7, HDAC1, EEF1A1P24, NKX2-3, TUBB8P6, GAPDHP63, RP11-759L5.2, NKX2-4, RPL4P4, C1QL4, EEF1A1P15, CKB, CA8, POTEJ, PRKAR1AP1, HOXA5, B4GAT1, RPA2,
ASS1P6, AC068137.13, RP11-560G2.2, RP11-536C10.11, BRWD1P1, COQ8A, EIF4A1P6, PKMP2, HPRT1P2, FUZ, DPP3P1, PDIA2, NUS1P4, ZNF503, RPSA, GNAI2P1, EEF1B2P2, RANP8, C1orf35, CBY2, RPS7P6, THAP12P6, PPP1R14BP2, RP11-104D3.2, ANKRD34B,
NUP210, RIPPLY2, GALNT13, MYL6P2, AC004854.5, CCT4P1, TCEA1P3, PKLR, VDAC2P2, RPL4, RP11-296A18.5, NT5C1A, EEF1A1P10, SCML1, PKMP4, HMGA1P8, RP11-553L6.3, RP11-571E6.1, ADRA2C, RP11-8J9.5, PGK1, CIMAP1D, GPR27, MANEAL, CLEC4F,
RPS8P6, FCF1P6, CHTF8P1, EEF1A1P17, SNAP91, RP11-516A11.1, MIEF1, RFC5, MZT1, PHB1P10, GLA, PRPS1, SNX18P14, GDI1, LIN9, SOWAHA, PYCR2, CCDC117, ISYNA1, RP11-451J24.1, CTC-448F2.3, VTA1P2, DTL, RP4-580O19.2, PHF6,
RPL36A, PAICSP2, ARF1, SUMO1P1, AD000091.3, VDAC1P3, EPHA6, KHK, SHC1P1, ART5, AHCYP7, PODXL2, PLS3, TCP10L2, URAD, NUP205, B3GNT2P1, AGTR2, BP-2171C21.4, ARHGAP42P1, RNF40, BLOC1S2P1, AP000936.1, H3P38, VDAC1P10,
EMD, CYCSP33, FBXL21P, LA16C-60G3.7, OLIG2, HPRT1, TUBB1P1, CALY, ALDOAP1, PYGL, RPS7, MYBL2, NKRF, RPS4XP17, AC009413.2, DARS2, RP11-369G6.2, MIF, MRPL37, CDC42P6, PMAIP1, MEMO1P3, ADCK2, RPS15AP25, RPS4XP10
